Organism: Mus musculus
Source: miEAA, NPInter mature

microRNAs (4):
mmu-miR-182-5p, mmu-miR-1894-3p, mmu-miR-105, mmu-miR-582-3p

microRNA set: Tmem41b
